positive regulation of polarized epithelial cell differentiation (GO:0030862)
Mus musculus, miEAA, GO Annotations indirect mature

microRNAs (3):
mmu-miR-136-5p mmu-miR-15a-5p mmu-miR-181a-5p
